Factor: FOXO4 (forkhead box O4)
Species: Homo sapiens
Database: GTRD 20.06
Method: at least one ChIP-seq meta-cluster of the factor in the promoter, -1000 to +100 bp from the transcription start site

Bound genes (431):
HSPA5-DT, CLIP1, ENSG00000258077, ENSG00000188365, ENSG00000278144, KRT8, ENSG00000256646, TMEM267, CKLF-CMTM1, RALY, BTBD19, UBQLN1, UBL5, MAP2K7, TNFRSF1A, ERICH6-AS1, MOCS3, ZNF770, MAP1S, UPF1, WDR75, EBAG9, DSN1, LOC105370921, SLC12A9,
LASP1, NDUFS4, MSL2, ENSG00000277599, BRAF, RAPGEF6, SH3RF2, RDM1, ZNF398, ADGRF3, MIR933, SLC25A21, FAM234A, SNORA9, SSBP1, SECISBP2L, ZSCAN5A-AS1, ENSG00000251131, ERLEC1, MIR3913-1, HSD3B7, THAP9, DHX8, PPP4R3B, KMT5C,
HARS2, MAP3K11, NOTCH3, SDR39U1, RMND1, PTPRO, AC022509.4, PLOD3, ATP13A1, RN7SL346P, AP000936.1, ENSG00000277602, POLR1A, RPS6, NT5C3A, APOLD1, FEM1A, RPS19BP1, LTBR, ENSG00000259498, THOC6, UBAP2L, FGGY, B9D1, ATP5MF,
MIR141, SNORD25, MCCC1, AC116025.2, RPS13, ENSG00000224579, RPPH1, SYNE3-AS1, NME1-NME2, NEAT1, FBXO30, ENSG00000223514, EPM2AIP1, ANTXR2, IFT70A, CYB561D2, RAB30, GALE, EIPR1, RACK1, PISD, RAB11A, MZT1, FDFT1, LPXN,
AC022916.1, RELCH, PLBD1, PSMA2, CHAC1, TSEN2, MRPS10, ZNF440, PRMT5, ENSG00000279114, PALLD, SCRN3, CKLF, TBP, WDR59, ZNF628, ABHD2, PIGN, PSMD7-DT, IP6K2, PGGT1B, ERLIN2, ENSG00000258704, LINC02331, ENSG00000283299,
RPL7P30, ANKRD17, CNTNAP2, WDR54, GCC1, VCP, LIMA1, PARP10, CCT2, SRP54, LINC01954, SOCS5, ERP29, ATP5MF-PTCD1, MRPL33, NCBP2AS2, BCAN-AS2, SIK3, AIMP1, KATNB1, KRT7, EME1, CENPS-CORT, PKIB, DPM1,
MLF2, PDE4A, MIR200C, SLFN5, FNTB, MRPS22, DPY30, FBXL19, NR1D1, PITRM1, MPV17L2, AC114956.3, ENSG00000259595, AL139424.1, CIC, HOXA10-AS, LINC00941, FKBP2, CCDC77, PSMD7, RPL37, NME1, SLC35A5, ENSG00000273961, SERF2,
ETV6, SEC31A, THNSL1, CHTOP, KLHL8, SNORD95, TNK2, UBE2Z, CKS2, AL139288.1, TMEM18, NCOR2, EEF1AKMT3, AC135178.4, DYRK2, DCPH1, NAP1L5, TOGARAM1, PRMT5-DT, ENSG00000272104, ATF2, TNFRSF10A, GDF15, JUND, ALAS1,
SPRED2, CDK4, FPGS, AC005523.1, AC093620.1, SRSF1, MITD1, HBP1, ENSG00000278334, ENSG00000259132, CENPS, MIR200CHG, PURB, AC096649.1, ENSG00000233098, BAZ2B, GIPR, C19orf38, THAP7, MIRLET7IHG, CTDSPL2, TK2, ZNF646, AC126696.1, CLSTN1,
AL451085.1, MBD6, EPM2A-DT, PPP6R2, C12orf76, UNC5B-AS1, HOXA11-AS, PPIL2, ZBED5-AS1, ENSG00000249898, MRPL51, NT5C2, PTCD3, RNU1-134P, STARD5, TNFRSF10A-DT, DYNLT4, MIR616, TBL3, ENSG00000262879, HMGB2, NAA38, CAPRIN1, RAB30-DT, PPP4R3B-DT,
BX284668.6, GRM8, MANF, FBXL12, BCLAF1, SNHG17, TMEM201, CNNM4, ENSG00000255073, ZFP91, SKA2, GNRHR2, HNRNPA0, MSMO1, ZBED5, COPZ1, ENSG00000159239, RNU5E-1, NCBP2, ZNHIT1, PFKL, ENSG00000255292, PRORP, TPR, WEE2-AS1,
ENSG00000258790, LARP4, AC145207.2, USP53, UBAP1, ITSN1, CEP70, TMEM198B, PRMT2, TARS1, LRRC31, ZSCAN5A, TPI1P2, SNHG1, MEA1, ENSG00000282836, SELENOI, LRRC46, EED, METTL1, GALK2, DEPDC4, TRIM31, EHMT2, SUB1,
GEMIN2, PEX11B, COPG1, ESRP2, DNAJC14, WASL, ENSG00000272994, PRDX5, TRIM11, NEDD4L, RPS3A, ATF6B, AC034102.6, ENSG00000115239, TRIB1, ENSG00000225760, TAPBPL, KLHL28, ODR4, SH3BP1, AP3S1, LINC01392, ENSG00000278050, AC005256.1, CCND2,
GABPB1, FOXK2, ENSG00000258999, SNHG15, HSDL2, ZNF668, NCAPD2, ENSG00000228265, ENSG00000244879, ENSG00000258457, ERCC1, BLOC1S2, DHX34, ENKUR, LMNA, SNORD26, MRPL54, ENSG00000251445, ENSG00000180385, IPO8, ZBTB1, TWNK, NDUFV3, FBXO33, AC013565.3,
IBTK, LINC02026, ENSG00000260051, MIR148A, NACA, MOV10, SNHG21, H2AC8, SAMM50, CREB3L4, CABP1, PCNX3, SDHD, SERINC1, TSLIG2, CATSPERG, TMEM253, DNASE1, POP7, MRPS28, PITPNM1, POLR1B, SLC28A2-AS1, EIF3D, ASNS,
PPIA, GOLGA3, BSDC1, PTMA, LARS1, AJUBA, EMC3, PCDH1, TMED1, ZFHX3-AS1, CDKL3, DHRS7B, MRPL30, IGF2BP3, PARP2, ZNF563, ENSA, AC020922.4, DLAT, TMCO1, SP1, MRPL27, ADIPOR2, ENSG00000249572, HARS1,
NPRL2, AHCYL1, SCYL2, FASN, NUP42, MIR194-2HG, COQ10B, PTCD1, AC015878.2, MLH1, TNPO3, PRR11, SNX33, ZSCAN29, CDC14A, ENSG00000213277, BRD4, ZNF821, ZNF395, IST1, SLC25A23, THAP9-AS1, MGAT2, THAP7-AS1, CD27-AS1,
PRPF38B, POC5, PPP2R3C, ABHD12, ZBTB45, ZMAT5
